Phenotype: adult antennal lobe projection neuron vPN
Species: Drosophila melanogaster
Database: FlyBase phenotype annotations (phenotypic class, or the anatomical structure affected)
Description: Any antennal lobe projection neuron (FBbt:00007422) that overlaps some adult (FBbt:00003004) and develops from some neuroblast BAla1 (FBbt:00067348).
Identifier: FBbt:00007437
Synonyms: vPN
Parent terms: is a supraesophageal ganglion neuron; is a adult ALv1 lineage neuron; is a adult antennal lobe projection neuron; is a antennal lobe projection neuron vPN
Child terms with annotated genes: adult uniglomerular antennal lobe projection neuron vPN (4)

Genes whose perturbation gives this phenotype (1):
- drl (derailed): drl<unspecified> (somatic clone) PMID:25378162; drl<unspecified> PMID:25378162

Further genes annotated to more specific terms (4):
- ct (cut)
- Toll-6 (Toll-6)
- lola (longitudinals lacking)
- Lim1 (LIM homeobox 1)
